GO term: endosome transport via multivesicular body sorting pathway
Species: Candida parapsilosis CDC317
Database: Gene Ontology annotations
Description: The directed movement of substances from endosomes to lysosomes or vacuoles by a pathway in which molecules are sorted into multivesicular bodies, which then fuse with the target compartment.
Identifier: GO:0032509
Synonyms: endosome transport via MVB sorting pathway
Parent terms: is a endosomal transport; is a multivesicular body sorting pathway
Child terms with annotated genes: late endosome to vacuole transport via multivesicular body sorting pathway (11)
Aspect: biological process
Evidence codes: IEA electronic annotation

Genes annotated directly (2):
- VPS28 (ESCRT-I subunit protein): acts upstream of or within, IEA
- VPS36 (ESCRT-II subunit protein): acts upstream of or within, IEA

Further genes annotated to more specific terms (9):
CPAR2_100630, HSE1, SNF7, VPS2, VPS20, VPS22, VPS24, VPS27, VPS4
